Organism: Homo sapiens
Source: ChEA3 tissue library, muscle
Content: genes co-expressed with the factor in samples of this tissue

Co-expressed genes (300):
ATAD2, IGF2BP3, XRCC5, DNA2, BUB1B, RP11-478C6.5, BNIP3P17, KIF18A, BUB1, LDHB, TMEM97, PCDHA3, ETV1, KDM6A, CDCA2, H2BC27P, HSPD1, SLC8A1, SMC2, AKIRIN1, MATR3, DBF4, ADNP2, KIF20A, KPNB1,
SAPCD2, DHX9, ZNF286A, SEMA3A, PCDHAC1, CCNJ, RP11-433A19.2, CEACAM21, FAT3, SORD, XPO5, CCT6A, TTLL4, CDK6, SET, NUCLEOLIN, CAPRIN1, HJURP, AURKA, PLA2G3, NOP56P3, ANLN, PCDH7, RBM46, SMC3,
RAD21, NUP93, IGF2BP1, YWHAQ, CTAG1B, GAGE2A, ILF3, GAGE1, CXorf49, CXorf49B, CT45A5, DHX15, XAGE1A, KDM1A, DSCR4, NASP, POTEF, B3GALNT1, LHFPL3, CTAG1A, MSH6, NXF2, CT45A2, CYRIB, GUCY1A1,
TMPO, EDN3, SGPL1, XAGE1B, CDCA8, KIF2C, POLQ, RP11-494M8.1, PTMAP3, SINHCAF, HNRNPA1P2, CSRP2, RP11-124D9.1, HNRNPA1P65, PRAME, MEX3A, LMNB1, RPL7AP58, ORC1, CIMIP2A, HDAC2, ARL5B, MED15P1, AC103563.3, RP11-156F23.2,
RBBP4P5, NSUN7, RPL13P, HNRNPA3P14, N4BP2, TUBA3E, VAX1, SEPHS1, SPAG5, RPS3AP9, GINS2, CENPA, XRCC6P4, GAGE12J, SNX18P14, RP3-347M6.2, DEPDC1B, MAGEA11, CTAG2, MAGEA6, EZH2, DSCR8, RP11-956J14.2, HNRNPA1P39, HNRNPA1P27,
CDC25C, RP11-402P6.12, ARHGAP42, UNC5D, HORMAD1, UBE2MP1, KIF14, NKX6-3, STMN1, TPX2, MCM6, MSH2, HNRNPA1P22, SLC5A6, ASPM, NDC80, PANK3, RP11-325P15.2, NCAPD2P1, NF1P4, HNRNPA1P30, HNRNPA3P3, RPL36A-HNRNPH2, NF1P8, CENPF,
CT45A1, H2AC7, HNRNPA1P28, ZNF887P, PHF14, RP11-312J18.5, ZNF93, RP11-386G11.11, ASAP1, PPIA, NPM1P31, ANXA3, DUSP6, PRPSAP2, POGK, SKA2, EEF1A1P33, ADGRL2, HNRNPA1P51, NUP188, CT45A8, SH3GL3, HNRNPA1P64, CTD-2033A16.2, CCDC138,
RBM12, CLSPN, HSP90AB1, FERMT1, MAGEA5P, ANKRD26P1, CNTRL, RP11-669B18.1, XPO7, GTF3C4, PHF19, MED15P6, CT45A6, OR8G3, HMGB1P13, HNRNPA3P4, PCDHA6, NXPH1, CYP51A1P1, SRSF3, CKAP2L, FAM169A, PCDHA13, MKI67, HNRNPA1P9,
H2BC9, CENPE, RP11-533F5.2, RP11-134K13.2, SETSIP, SAE1, TRIB2, EHD4, RGS8, RP11-141P6.1, EIF4A2P4, PBX2P1, NXPH2, ACTG1P15, RPS11P7, RP11-589F5.4, GINS4, CDK14, DLGAP5, KIF23, AC109815.2, AC004129.9, ALPK2, RP11-537H15.4, HNRNPA1P33,
EIF4A1P5, ZNF702P, NONO, SLC25A5P3, TUFMP1, RBBP4P4, HNRNPA1P18, PIMREG, PHB1P18, SGO2, RP11-655B23.1, STARD3NL, NETO1, ARHGAP19, RP11-561N12.2, RPSAP61, HNRNPA1P38, DDX20, MAGEA10, NCAPD2, AC007325.3, AC023491.1, RIMS3, ZNF625, MYCN,
DNMT1, EIF2S2P2, AC073610.5, MESTP4, CFL1P2, SLC25A13, MESTP3, ACTBP9, TLL2, YBX1, ERBB4, PAICS, SACK1D, HNRNPA3P6, SMARCA4, RP3-486D24.1, ZNF730, PPP1R11P1, KMT5AP1, SRSF6, NF1P6, AC073464.11, RP11-405A12.1, AC074121.4, TGIF2,
NEBL, PRR11, LRATD2, SPSB4, MTBP, TYMS, ASXL3, E2F3, RP11-760D2.10, SLC25A5P2, TRIL, H2AC1, CHD4, MACROH2A2, HMGB3, DNAJA1P2, TCF3, NDC1, NGFR, PRMT6, ZNF850, KLRC2, RPL10P5, PABPC1P10, ABAT

Transcription factor: ZNF732 (zinc finger protein 732)
